Disease: non-syndromic male infertility due to sperm motility disorder
Species: Homo sapiens
Database: GenCC gene-disease validity submissions
Identifier: MONDO:0017173

Genes (26):
- TTC21A (tetratricopeptide repeat domain 21A): supportive (autosomal recessive, Orphanet) PMID:30929735
- TTC29 (tetratricopeptide repeat domain 29): supportive (autosomal recessive, Orphanet) PMID:31735292 PMID:31735294
- CFAP251 (cilia and flagella associated protein 251): supportive (autosomal recessive, Orphanet) PMID:30122540
- SEPTIN12 (septin 12): supportive (autosomal recessive, Orphanet) PMID:22275165
- DRC1 (dynein regulatory complex subunit 1): supportive (autosomal recessive, Orphanet) PMID:34169321
- CFAP65 (cilia and flagella associated protein 65): supportive (autosomal recessive, Orphanet) PMID:31413122
- DNAH17 (dynein axonemal heavy chain 17): supportive (autosomal recessive, Orphanet) PMID:31178125
- CFAP44 (cilia and flagella associated protein 44): supportive (autosomal recessive, Orphanet) PMID:28552195
- TEKT3 (tektin 3): supportive (autosomal recessive, Orphanet) PMID:36708031
- AK7 (adenylate kinase 7): supportive (autosomal recessive, Orphanet) PMID:29365104
- AKAP4 (A-kinase anchoring protein 4): supportive (autosomal recessive, Orphanet) PMID:34415320
- SPEF2 (sperm flagellar and cilia associated 2): supportive (autosomal recessive, Orphanet) PMID:31151990
- SPAG17 (sperm associated antigen 17): supportive (autosomal recessive, Orphanet) PMID:28548327
- DNAH1 (dynein axonemal heavy chain 1): supportive (autosomal recessive, Orphanet) PMID:24360805
- SSX1 (SSX family member 1): supportive (autosomal recessive, Orphanet) PMID:36796361
- SLC26A8 (solute carrier family 26 member 8): supportive (autosomal recessive, Orphanet) PMID:23582645; strong (autosomal recessive, PanelApp Australia) PMID:22121115 PMID:23582645
- ARMC2 (armadillo repeat containing 2): supportive (autosomal recessive, Orphanet) PMID:30686508
- USP26 (ubiquitin specific peptidase 26): supportive (autosomal recessive, Orphanet) PMID:34202084
- CFAP69 (cilia and flagella associated protein 69): supportive (autosomal recessive, Orphanet) PMID:29606301
- AK9 (adenylate kinase 9): supportive (autosomal recessive, Orphanet) PMID:37713809
- ACTL9 (actin like 9): supportive (autosomal recessive, Orphanet) PMID:33626338
- CATSPER1 (cation channel sperm associated 1): supportive (autosomal recessive, Orphanet) PMID:19344877
- DNALI1 (dynein axonemal light intermediate chain 1): supportive (autosomal recessive, Orphanet) PMID:36726469 PMID:36792588
- FSIP2 (fibrous sheath interacting protein 2): supportive (autosomal recessive, Orphanet) PMID:30137358
- CFAP70 (cilia and flagella associated protein 70): supportive (autosomal recessive, Orphanet) PMID:31621862
- CFAP43 (cilia and flagella associated protein 43): supportive (autosomal recessive, Orphanet) PMID:28552195
